# Low posterior hairline

Organism: Homo sapiens
Source: Human Phenotype Ontology gene annotations

Hair on the neck extends more inferiorly than usual.

Genes with this phenotype in their diseases (118):
- ABCC9 (ATP binding cassette subfamily C member 9): Cantú syndrome (ORPHA:1517, very frequent)
- ACTB (actin beta): Baraitser-Winter syndrome 1 (OMIM:243310); Baraitser-Winter cerebrofrontofacial syndrome (ORPHA:2995, frequent)
- ACTG1 (actin gamma 1): Baraitser-Winter cerebrofrontofacial syndrome (ORPHA:2995, frequent)
- AEBP1 (AE binding protein 1): Ehlers-Danlos syndrome, classic-like, 2 (OMIM:618000, 1/3)
- ALDOA (aldolase, fructose-bisphosphate A): glycogen storage disease due to aldolase A deficiency (OMIM:611881)
- ALG12 (ALG12 alpha-1,6-mannosyltransferase): ALG12-CDG (ORPHA:79324, occasional)
- ALG9 (ALG9 alpha-1,2-mannosyltransferase): ALG9-CDG (ORPHA:79328, occasional)
- ANKRD11 (ankyrin repeat domain 11): KBG syndrome (OMIM:148050, 6/7)
- APC (APC regulator of Wnt signaling pathway): 5q22 microdeletion syndrome (ORPHA:261584, occasional)
- ARHGEF2 (Rho/Rac guanine nucleotide exchange factor 2): neurodevelopmental disorder with midbrain and hindbrain malformations (OMIM:617523, 1/2)
- ASCC3 (activating signal cointegrator 1 complex subunit 3): intellectual developmental disorder, autosomal recessive 81 (OMIM:620700, 1/11)
- B3GAT3 (beta-1,3-glucuronyltransferase 3): Larsen-like syndrome, B3GAT3 type (OMIM:245600)
- BRAF (B-Raf proto-oncogene, serine/threonine kinase): cardiofaciocutaneous syndrome 1 (OMIM:115150, 8/17); Cardiofaciocutaneous syndrome (ORPHA:1340, frequent); LEOPARD syndrome 3 (OMIM:613707, 1/1); 3 more
- BRD4 (bromodomain containing 4): Cornelia de Lange syndrome (ORPHA:199, very frequent)
- CBL (Cbl proto-oncogene): Noonan syndrome (ORPHA:648, frequent); CBL-related disorder (OMIM:613563, 1/3)
- CCDC22 (CCC complex scaffolding subunit CCDC22): Ritscher-Schinzel syndrome 2 (OMIM:300963, 2/2)
- CDH2 (cadherin 2): agenesis of corpus callosum, cardiac, ocular, and genital syndrome (OMIM:618929, 1/9)
- CDK13 (cyclin dependent kinase 13): congenital heart defects, dysmorphic facial features, and intellectual developmental disorder (OMIM:617360, 1/7)
- CHN1 (chimerin 1): Duane retraction syndrome (ORPHA:233, frequent)
- CHRNG (cholinergic receptor nicotinic gamma subunit): Autosomal recessive multiple pterygium syndrome (ORPHA:2990, occasional)
- CHST3 (carbohydrate sulfotransferase 3): Larsen-like syndrome, B3GAT3 type (OMIM:245600)
- CNOT3 (CCR4-NOT transcription complex subunit 3): intellectual developmental disorder with speech delay, autism, and dysmorphic facies (OMIM:618672, 1/16)
- CPLX1 (complexin 1): Wolf-Hirschhorn syndrome (ORPHA:280, very frequent); Wolf-Hirschhorn syndrome (OMIM:194190)
- CREBBP (CREB binding lysine acetyltransferase): Rubinstein-Taybi syndrome due to CREBBP mutations (OMIM:180849)
- CTBP1 (C-terminal binding protein 1): Wolf-Hirschhorn syndrome (ORPHA:280, very frequent); Wolf-Hirschhorn syndrome (OMIM:194190)
- CTCF (CCCTC-binding factor): CTCF-related neurodevelopmental disorder (OMIM:615502, 1/46)
- DHRS3 (dehydrogenase/reductase 3): craniosynostosis-scoliosis syndrome (OMIM:621499, 1/1)
- DONSON (DNA replication fork stabilization factor DONSON): Meier-Gorlin syndrome 10 (OMIM:621528, 1/1)
- EDEM3 (ER degradation enhancing alpha-mannosidase like protein 3): congenital disorder of glycosylation, type 2v (OMIM:619493, 1/12)
- EFNB1 (ephrin B1): Craniofrontonasal dysplasia (ORPHA:1520, frequent); craniofrontonasal syndrome (OMIM:304110)
- EP300 (EP300 lysine acetyltransferase): Rubinstein-Taybi syndrome due to CREBBP mutations (OMIM:180849)
- FGFRL1 (fibroblast growth factor receptor like 1): Wolf-Hirschhorn syndrome (OMIM:194190)
- GDF3 (growth differentiation factor 3): Isolated Klippel-Feil syndrome (ORPHA:2345, very frequent)
- GDF6 (growth differentiation factor 6): Klippel-Feil syndrome 1, autosomal dominant (OMIM:118100, frequent); Isolated Klippel-Feil syndrome (ORPHA:2345, very frequent)
- GNE (glucosamine (UDP-N-acetyl)-2-epimerase/N-acetylmannosamine kinase): sialuria (OMIM:269921)
- H3-3A (H3.3 histone A): Bryant-Li-Bhoj neurodevelopmental syndrome 1 (OMIM:619720, 1/33)
- HDAC8 (histone deacetylase 8): Cornelia de Lange syndrome (ORPHA:199, very frequent)
- HNF1B (HNF1 homeobox B): Mayer-Rokitansky-Küster-Hauser syndrome type 2 (ORPHA:2578, very frequent)
- HUWE1 (HECT, UBA and WWE domain containing E3 ubiquitin protein ligase 1): intellectual developmental disorder, X-linked, syndromic, Turner type (OMIM:309590)
- HYAL2 (hyaluronidase 2): Muggenthaler-Chowdhury-Chioza syndrome (OMIM:621063, 1/1)
- IGF1 (insulin like growth factor 1): Growth delay due to insulin-like growth factor type 1 deficiency (ORPHA:73272, occasional)
- INTU (inturned planar cell polarity protein): short-rib thoracic dysplasia 20 with polydactyly (OMIM:617925)
- IRX5 (iroquois homeobox 5): craniofacial dysplasia - osteopenia syndrome (OMIM:611174, 5/5)
- JKAMP (JNK1/MAPK8 associated membrane protein): neurodevelopmental disorder with seizures and impaired intellectual and language development (OMIM:621533, 1/1)
- KCNJ8 (potassium inwardly rectifying channel subfamily J member 8): Cantú syndrome (ORPHA:1517, very frequent)
- KDM4B (lysine demethylase 4B): intellectual developmental disorder, autosomal dominant 65 (OMIM:619320, 1/9)
- KDM6A (lysine demethylase 6A): Kabuki syndrome 1 (OMIM:147920, 2/7)
- KMT2A (lysine methyltransferase 2A): Wiedemann-Steiner syndrome (OMIM:605130, 4/6)
- KMT2D (lysine methyltransferase 2D): Kabuki syndrome 1 (OMIM:147920, 2/7)
- KNSTRN (kinetochore localized astrin (SPAG5) binding protein): Combined immunodeficiency with facio-oculo-skeletal anomalies (ORPHA:221139, frequent)
- KRAS (KRas proto-oncogene, GTPase): cardiofaciocutaneous syndrome 1 (OMIM:115150, 8/17); Cardiofaciocutaneous syndrome (ORPHA:1340, frequent); Noonan syndrome (ORPHA:648, frequent)
- LETM1 (leucine zipper and EF-hand containing transmembrane protein 1): Wolf-Hirschhorn syndrome (ORPHA:280, very frequent); Wolf-Hirschhorn syndrome (OMIM:194190)
- LZTR1 (leucine zipper like post translational regulator 1): Noonan syndrome (ORPHA:648, frequent); Noonan syndrome 2 (OMIM:605275, 10/20)
- MADD (MAP kinase activating death domain): deeah syndrome (OMIM:619004, 1/12)
- MAFB (MAF bZIP transcription factor B): Duane retraction syndrome (ORPHA:233, frequent)
- MAP2K1 (mitogen-activated protein kinase kinase 1): cardiofaciocutaneous syndrome 1 (OMIM:115150, 8/17); Cardiofaciocutaneous syndrome (ORPHA:1340, frequent); Noonan syndrome 1 (OMIM:163950, 86/138)
- MAP2K2 (mitogen-activated protein kinase kinase 2): cardiofaciocutaneous syndrome 1 (OMIM:115150, 8/17); Cardiofaciocutaneous syndrome (ORPHA:1340, frequent)
- MAPK1 (mitogen-activated protein kinase 1): Noonan syndrome 13 (OMIM:619087, 4/7)
- MAU2 (MAU2 sister chromatid cohesion factor): Cornelia de Lange syndrome (ORPHA:199, very frequent); Cornelia de Lange syndrome 7 (OMIM:621570, 1/1)
- MBD5 (methyl-CpG binding domain protein 5): intellectual developmental disorder, autosomal dominant 1 (OMIM:156200, 1/2)
- MEOX1 (mesenchyme homeobox 1): Klippel-Feil syndrome 2, autosomal recessive (OMIM:214300); Isolated Klippel-Feil syndrome (ORPHA:2345, very frequent)
- MRAS (muscle RAS oncogene homolog): Noonan syndrome (ORPHA:648, frequent)
- MYH3 (myosin heavy chain 3): Autosomal recessive multiple pterygium syndrome (ORPHA:2990, occasional)
- MYO18B (myosin XVIIIB): Klippel-Feil anomaly-myopathy-facial dysmorphism syndrome (OMIM:616549, 2/2)
- NAA80 (N-alpha-acetyltransferase 80, NatH catalytic subunit): auroneurodental syndrome (OMIM:620830, 2/2)
- NANS (N-acetylneuraminate synthase): spondyloepimetaphyseal dysplasia, Genevieve type (OMIM:610442)
- NELFA (negative elongation factor complex member A): Wolf-Hirschhorn syndrome (ORPHA:280, very frequent)
- NF1 (neurofibromin 1): neurofibromatosis-Noonan syndrome (OMIM:601321, 17/22)
- NFIX (nuclear factor I X): Malan overgrowth syndrome (ORPHA:420179, frequent)
- NIPBL (NIPBL cohesin loading factor): Cornelia de Lange syndrome (ORPHA:199, very frequent); Cornelia de Lange syndrome 1 (OMIM:122470, 3/5)
- NOTCH3 (notch receptor 3): Lateral meningocele syndrome (ORPHA:2789, frequent)
- NRAS (NRAS proto-oncogene, GTPase): Noonan syndrome 6 (OMIM:613224, 2/2); Noonan syndrome (ORPHA:648, frequent)
- NSD2 (nuclear receptor binding SET domain protein 2): Wolf-Hirschhorn syndrome (ORPHA:280, very frequent); Wolf-Hirschhorn syndrome (OMIM:194190)
- PEPD (peptidase D): prolidase deficiency (OMIM:170100)
- PGAP1 (post-GPI attachment to proteins inositol deacylase 1): intellectual disability, autosomal recessive 42 (OMIM:615802, 1/2)
- PHF8 (PHD finger protein 8): X-linked intellectual disability, Siderius type (ORPHA:85287, occasional); intellectual developmental disorder, X-linked, syndromic, Siderius type (OMIM:300263)
- PIGG (phosphatidylinositol glycan anchor biosynthesis class G (EMM blood group)): Wolf-Hirschhorn syndrome (ORPHA:280, very frequent)
- PIK3C2A (phosphatidylinositol-4-phosphate 3-kinase catalytic subunit type 2 alpha): oculocerebrodental syndrome (OMIM:618440)
- PIK3CD (phosphatidylinositol-4,5-bisphosphate 3-kinase catalytic subunit delta): Combined immunodeficiency with facio-oculo-skeletal anomalies (ORPHA:221139, frequent)
- PPP1CB (protein phosphatase 1 catalytic subunit beta): Noonan syndrome-like disorder with loose anagen hair (ORPHA:2701, very frequent); Noonan syndrome-like disorder with loose anagen hair 2 (OMIM:617506, 1/8)
- PTPN11 (protein tyrosine phosphatase non-receptor type 11): Noonan syndrome (ORPHA:648, frequent); Noonan syndrome 1 (OMIM:163950, 86/138)
- RAB3GAP1 (RAB3 GTPase activating protein catalytic subunit 1): Cataract-intellectual disability-hypogonadism syndrome (ORPHA:1387, very frequent)
- RAB3GAP2 (RAB3 GTPase activating non-catalytic protein subunit 2): Martsolf syndrome 1 (OMIM:212720, 2/2); Cataract-intellectual disability-hypogonadism syndrome (ORPHA:1387, very frequent)
- RAD21 (RAD21 cohesin complex component): Cornelia de Lange syndrome (ORPHA:199, very frequent)
- RAF1 (Raf-1 proto-oncogene, serine/threonine kinase): Noonan syndrome (ORPHA:648, frequent)
- RASA2 (RAS p21 protein activator 2): Noonan syndrome (ORPHA:648, frequent)
- RIT1 (Ras like without CAAX 1): Noonan syndrome (ORPHA:648, frequent)
- RPS28 (ribosomal protein S28): Diamond-Blackfan anemia 15 with mandibulofacial dysostosis (OMIM:606164, 1/2)
- RRAS (RAS related): Noonan syndrome (ORPHA:648, frequent)
- RRAS2 (RAS related 2): Noonan syndrome (ORPHA:648, frequent)
- SALL4 (spalt like transcription factor 4): Duane retraction syndrome (ORPHA:233, frequent)
- SCNM1 (sodium channel modifier 1): orofaciodigital syndrome 19 (OMIM:620107, 1/4)
- SHOC2 (SHOC2 leucine rich repeat scaffold protein): Noonan syndrome-like disorder with loose anagen hair (ORPHA:2701, very frequent)
- SLC25A24 (solute carrier family 25 member 24): Fontaine progeroid syndrome (OMIM:612289)
- SMARCA2 (SWI/SNF related BAF chromatin remodeling complex subunit ATPase 2): intellectual disability-sparse hair-brachydactyly syndrome (OMIM:601358, 1/3)
- SMARCD1 (SWI/SNF related BAF chromatin remodeling complex subunit D1): Coffin-Siris syndrome 11 (OMIM:618779, 2/5)
- SMC1A (structural maintenance of chromosomes 1A): Cornelia de Lange syndrome (ORPHA:199, very frequent)
- SMC3 (structural maintenance of chromosomes 3): Cornelia de Lange syndrome (ORPHA:199, very frequent)
- SOS1 (SOS Ras/Rac guanine nucleotide exchange factor 1): Noonan syndrome (ORPHA:648, frequent)
- SOS2 (SOS Ras/Rho guanine nucleotide exchange factor 2): Noonan syndrome (ORPHA:648, frequent)
- SPRED1 (sprouty related EVH1 domain containing 1): Legius syndrome (OMIM:611431)
- SPRED2 (sprouty related EVH1 domain containing 2): Noonan syndrome 14 (OMIM:619745, 4/4); Noonan syndrome (ORPHA:648, frequent)
- SRCAP (Snf2 related CREBBP activator protein): Floating-Harbor syndrome (OMIM:136140)
- SRY (sex determining region Y): 45,X/46,XY mixed gonadal dysgenesis (ORPHA:1772, occasional)
- TBX15 (T-box transcription factor 15): Pelviscapular dysplasia (ORPHA:93333, frequent)
- TFAP2A (transcription factor AP-2 alpha): branchiooculofacial syndrome (OMIM:113620)
- TMCO1 (transmembrane and coiled-coil domains 1): craniofacial dysmorphism, skeletal anomalies, and impaired intellectual development 1 (OMIM:213980, 11/11); Cerebrofaciothoracic dysplasia (ORPHA:1394, frequent)
- UBE2A (ubiquitin conjugating enzyme E2 A): intellectual developmental disorder, X-linked, syndromic, Nascimento type (OMIM:300860, 6/8); X-linked intellectual disability, Nascimento type (ORPHA:163956, frequent)
- USB1 (U6 snRNA biogenesis phosphodiesterase 1): poikiloderma with neutropenia (OMIM:604173, 1/3)
- VPS33A (VPS33A core subunit of CORVET and HOPS complexes): mucopolysaccharidosis-plus syndrome (OMIM:617303, 1/2)
- VPS51 (VPS51 subunit of GARP complex): pontocerebellar hypoplasia, type 13 (OMIM:618606, 1/1)
- WASHC5 (WASH complex subunit 5): Ritscher-Schinzel syndrome 1 (OMIM:220210)
- WBP11 (WW domain binding protein 11): vertebral, cardiac, tracheoesophageal, renal, and limb defects (OMIM:619227, 1/11)
- WHCR (Wolf-Hirschhorn syndrome): Wolf-Hirschhorn syndrome (OMIM:194190)
- WNT4 (Wnt family member 4): Mayer-Rokitansky-Küster-Hauser syndrome type 2 (ORPHA:2578, very frequent)
- XYLT2 (xylosyltransferase 2): spondylo-ocular syndrome (OMIM:605822, 1/2); Spondylo-ocular syndrome (ORPHA:85194, occasional)
- ZFX (zinc finger protein X-linked): intellectual developmental disorder, X-linked, syndromic 37 (OMIM:301118, 2/18)
- ZNF699 (zinc finger protein 699): DEGCAGS syndrome (OMIM:619488, 1/13)

Genes in whose patients this phenotype was looked for and not seen (1):
- KRAS : Noonan syndrome 3 (OMIM:609942, 0/7)

Identifier: HP:0002162
Synonyms: Low hairline at back of neck; Low posterior hair line
Parent terms: is a Abnormal neck morphology; is a Abnormality of the posterior hairline
